# positive regulation of high-density lipoprotein particle assembly

Organism: Homo sapiens
Source: Gene Ontology annotations
Aspect: biological process
Evidence codes: IEA electronic annotation; ISS sequence or structural similarity

Any process that increases the frequency, rate, or extent of high-density lipoprotein particle assembly. High-density lipoprotein particle assembly is the aggregation and arrangement of proteins and lipids to form a high-density lipoprotein particle.

Genes annotated directly (1):
- ABCA1 (ATP binding cassette subfamily A member 1): involved in, ISS; IEA

Identifier: GO:0090108
Parent terms: is a positive regulation of protein-containing complex assembly; is a positive regulation of multicellular organismal process; is a regulation of high-density lipoprotein particle assembly
Regulates: positively regulates high-density lipoprotein particle assembly
